# Peritoneal fibrosis

Organism: Rattus norvegicus
Source: miEAA, MNDR mature

microRNAs (9):
- rno-miR-122-5p
- rno-miR-93-5p
- rno-miR-100-5p
- rno-miR-194-5p
- rno-miR-497-5p
- rno-miR-192-5p
- rno-miR-152-3p
- rno-miR-31a-5p
- rno-miR-200b-3p
